oligospermia
Homo sapiens, Alliance of Genome Resources disease annotations

A male fertility issue defined as a low sperm concentration in the ejaculate.

Identifier: DOID:14228
Synonyms: hypospermatogeneses; hypospermatogenesis; Low Sperm Count; low sperm counts; oligozoospermia
Parent terms: is a male infertility
Child terms with annotated genes: primary ciliary dyskinesia 55 (1); oligoasthenoteratozoospermia (9); hypogonadotropic hypogonadism 24 without anosmia (1)
Evidence codes: IAGP association of genotype and phenotype; IEA electronic annotation

Associated genes (5):
- BRDT (bromodomain testis associated): implicated, IAGP PMID:22016351
- BCKDK (branched chain keto acid dehydrogenase kinase): implicated via orthology, IEA based on Bckdk (Rno)
- TAF7 (TATA-box binding protein associated factor 7): implicated via orthology, IEA based on TAF7 (Sce)
- TAF7L (TATA-box binding protein associated factor 7 like): implicated via orthology, IEA based on TAF7 (Sce)
- CENPA (centromere protein A): implicated via orthology, IEA based on CSE4 (Sce)

Further genes annotated to more specific terms (11):
SPATA20, AGFG1, CCDC157, CFAP61, MLX, POC1B, CFAP58, CFAP221, CFAP70, PPP4C, FSHB
